# hsa-miR-520d-5p

Organism: Homo sapiens
Source: Harmonizome dataset TargetScan Predicted Conserved microRNA Targets
Set type: microRNA
Association: target gene-microRNA associations predicted using conserved miRNA seed sequences
Measurement: association by computational motif search

Genes (1926):
ADCY6, MTM1, ZNF655, MRPS9, DLX1, KCNN4, TXNIP, RSBN1, FBXO30, CHN2, APPL2, SLC40A1, ASH1L, TMX4, IGSF11, CACNA2D2, GATAD2B, ANGPTL7, SGMS1, CRELD2, DKK2, FAM181A, KIF2A, CSNK1E, CSMD3,
PRKAB1, FAM131A, ZBTB43, PPP1R1B, EGFL6, CD276, H1-0, ECT2, TMPRSS11B, LIPA, CDC7, CD47, TAB2, TOMM34, BCL10, TAF8, CNOT2, RAI14, CDC42BPB, SLC71A1, BZW1, MYO5C, VCAN, PTPN13, CNRIP1,
CEP128, IGSF3, BCOR, TMSB4X, HNRNPK, AGGF1, DCAF7, ELAPOR1, WDR43, GPBP1, HDAC1, PLSCR3, GNA13, DACT3, B4GALT1, FZD2, NOP58, BMERB1, BSDC1, RBM39, GJB7, FAM169A, SEC24B, TJP2, INIP,
PCDH9, FAM184A, ZNF106, HADHB, EP400, SRSF2, RBBP5, FOXD3, CSDE1, MEOX2, TMSB4XP8, LEF1, ZNF24, ATP2B2, CREBRF, SAMD13, THSD7A, INSIG2, SRPK1, COL3A1, MOSPD1, HEY2, PHF20L1, CPEB3, LTN1,
SH3KBP1, ADRA2C, NLGN3, MMAB, PCID2, CYTH2, SMIM11, TBCCD1, MDGA2, SNW1, KRTCAP2, TMEM161B, NUP98, SMAD3, TRIM23, PDE5A, CASK, PXDN, SLC25A26, PPP5C, INTS6, IKZF2, C1D, LARP1, GMFB,
DEUP1, NIBAN1, ATXN7L3, RAB1A, ADK, LRRTM3, NKRF, SELENOS, AZI2, MEOX1, ELOA, RBM48, VCPIP1, DIP2A, CPEB2, NACC2, SNAP91, CLMN, NFYB, NCOA1, RBM26, EPHA5, TRAK1, ANP32B, NRK,
TRAPPC13, SULF1, CLK1, NAV3, LRRC31, KLHL23, MSRB3, STRBP, TP53INP1, PHOSPHO2-KLHL23, MYO1B, SBF2, ADAMTSL3, SNTB2, ARHGAP33, HECTD1, CRMP1, ATP8A1, ATXN2, CNTNAP3, SLC6A6, SOX8, CRTC1, CETN2, ELAVL2,
PEX5, AUNIP, KIN, MRS2, WIPF1, TMEM170B, TAF12, L3MBTL3, GRID1, STAT4, SEZ6L, ADGRL2, RAB27A, SOSTDC1, DOCK1, SRSF10, EPOP, WDR44, BRD4, CDCA7L, NSD1, WDR74, CREM, PRKRA, DLG5,
RNF220, PUM1, PTPN2, HMGA2, CILK1, NR4A2, KANSL2, TSNAX, SP1, TGFB3, POC5, ASB13, PNISR, EPB41, C11orf58, PPFIA3, CPNE2, TERF2IP, ZCCHC4, PLCXD3, PTPRE, RAB11B, GREB1, TAF1A, SKIL,
TEAD1, PPHLN1, RNF122, IL1A, MAMLD1, TMED6, HEG1, TMEM107, MATCAP2, PIP4K2C, SGMS2, IRX5, C1orf174, LHX6, CABIN1, BDNF, SESTD1, PCGF2, SAXO6, CDC42, RAB12, PDIA3, PLAGL2, CDH9, PARP8,
HCN1, ING5, PPIL4, MTSS1, SORL1, GLI3, FAM133B, BTBD7, FKBP14, GBX2, SERF2, KLHL12, IGIP, CDK2AP1, DLX6, ZFP91, GRIN3A, HOOK3, SYF2, PALM2AKAP2, CIAO2A, TFDP2, PDE10A, HEPACAM, RIOK1,
HOXB7, RNF130, TUFT1, DENND5B, DNALI1, AIF1L, SPRY4, SLC26A7, SEPTIN8, RAP1GDS1, WIPF3, HNF1B, PDIK1L, PRPF38B, SLC1A3, HEY1, PIP5K1A, LINGO1, NPC1, PIMREG, TFAP4, SEL1L3, TPCN1, TRAPPC8, COL1A2,
ZCCHC17, CCAR2, ZMIZ1, CEP350, SEH1L, CDH2, POU3F1, ATL1, RP2, HOXB8, PRKX, SPAG9, STK35, LGR4, SMURF2, HYCC1, CA13, BET1, C1orf141, GLCE, IRAK4, TM4SF1, TM4SF4, MYT1L, SORT1,
RLBP1, AFDN, LYRM7, PTPRU, MAK, ARGLU1, BAZ2B, PPM1B, CP, HIVEP2, RSBN1L, CNR1, ADAM10, CALU, LSM8, NLGN4Y, RCE1, PCM1, ITM2C, AKIRIN1, WDR72, BOD1L1, KMT5A, SETD2, SP3,
CEP57, SINHCAF, KIF24, DIRAS2, ARHGAP35, LRCH1, KALRN, CELF1, RNF216, SOX9, SMOC2, KLF13, ARFGAP3, LRBA, MLLT6, PTPRS, HOXC8, JAZF1, SLC9A8, METTL9, LAMTOR5, ARMC8, TCERG1L, OXSR1, IFT70B,
OSTM1, EGR1, RAB5B, AUTS2, EDN3, AMMECR1L, SHOX2, ADNP, EBF2, PITPNA, SLC34A2, GALNT7, IRX6, POLR1A, OSBPL10, MAST3, SLC39A11, NECAP1, ERLIN2, TSC22D2, KDM6A, NUDT5, NOD2, GLUD1, SLC16A14,
SOX4, GSPT1, GAS1, RANBP9, IWS1, ADD1, APLP2, FAM13A, OGFR, NACC1, SOS1, STAT5A, ADGRA2, UBQLN4, ZNF362, APBA1, LRRC32, ARIH1, TET3, WAC, SDC2, TBC1D4, YY1, PARP11, G2E3,
LMO3, USP27X, FGD6, CXCL12, TLCD4, CMAS, PALLD, DUSP6, ARX, ASTN2, PDCL, DHX40, TNKS2, RBM23, HK1, NFATC1, CBX5, CBX3, ADNP2, EBF3, LRRFIP2, MXD1, TMEM184B, CHD5, MMP24,
LMO4, DEDD, TMEM26, SRSF5, TAOK1, TANC1, GSPT2, PEX3, REXO2, CAPN9, ITGA3, YWHAQ, BCORL1, NEK4, APPL1, KPNA1, OSER1, BICRAL, MAP4K3, PRDM1, GORASP2, TFRC, ZWILCH, ELK4, ARHGEF17,
NDST3, MBNL1, SRSF6, E2F6, SNIP1, HNRNPA2B1, NLK, SCAMP5, KHDC4, BCAN, KCNQ3, FAM13C, OPA1, PPP6C, NLGN4X, PLD2, EGR2, HELZ, RFC1, ENOX2, KLF6, MECOM, LDLR, ZMYND12, LAMP2,
JMY, NSG1, GRM5, EMCN, TMEM39B, SLC44A2, ACTBL2, PGAP1, MARCHF1, THRAP3, MYRF, NBEA, SIK3, PATZ1, ERBIN, SMARCA5, UBE2E3, KDR, MOSPD2, SPCS3, SIPA1L2, AGAP3, MAML3, FAM135B, AP2B1,
FCHO2, ULK2, CTF1, ANGEL2, SLITRK4, CELSR3, TMEM158, EFEMP1, NWD2, API5, GNAO1, WASF2, WNK1, ARHGAP31, RNPS1, EPAS1, RBM18, SMARCAD1, BAZ1B, JADE2, CADM1, DIP2C, UNKL, HES1, FAM76B,
MAGEL2, FGA, PSMD7, TAF1, WDFY3, RNASEL, TRIB1, RYR2, DBN1, SPEN, CA8, TNFSF11, CCSER1, KMT2E, MATR3, OTULINL, MYBL1, ZNF583, LSM14A, ZSWIM6, ARHGEF39, GPM6A, KIF5A, C2orf72, STARD3NL,
DCP2, CREB3L2, ANP32E, ARPP19, MAP3K13, PDE2A, NUP160, MIA3, IGDCC4, CLASP1, DHX38, MB21D2, C8orf44-SGK3, NRXN3, MYO16, PKN2, MACIR, IRS2, SGK3, TLX3, RIPOR2, TENT5A, PKDCC, ARID4B, STYX,
KAT6A, ACSL6, BMPR1A, LPCAT4, ADRA2B, SORBS1, SOS2, NSD3, DCLK1, RAB40C, CMTM4, PURA, HOXD13, DCAF10, SNX18, TMEM87B, ORMDL1, CEBPD, PLXNA4, TSHZ1, TCF7L2, ADAMTS5, GMEB2, TBL1X, GDF10,
SYNCRIP, HOXA7, TMBIM6, TLL1, RARB, CNKSR2, MIX23, HS3ST1, GRIA3, TAF4, NPAS2, NHS, KCNH1, SP8, NEUROG2, GABPA, ATXN7L1, SEZ6, LRRTM1, ZDHHC17, CNOT8, SHPRH, ATP5F1C, SAFB, RFFL,
TRIM8, AFF4, VAV3, NLGN1, CRISPLD1, HNRNPF, KIAA1549L, TCEA1, BFAR, BRD7, FLCN, JMJD1C, DCAF16, SOST, MYO9B, SEC24C, ETNK1, RAPSN, TAOK3, FDX1, COL4A1, CERT1, PHLPP2, SYVN1, MTFMT,
NR0B2, NFIA, SLC17A5, UBE2J1, ANKS1B, SPATA13, FAIM2, EEIG2, FAM241A, USP12, INTS10, CHST11, SIRPA, TTC17, KANK4, PSPC1, KIF26A, SMIM29, PDE8B, KAT2B, CLCN6, PRICKLE1, LHFPL6, FRMD6, LRP1B,
RUNX1, PHF13, EFNB1, SLC7A14, PTPN14, ANAPC1, RHBDD2, ZCCHC14, RGCC, SHISA9, CIAO2B, BECN1, MIA2, CCN3, APC, CLK4, IL1RAP, FZD3, GDPD1, PURB, DNAJB5, TOPORS, ORMDL3, SSH3, ADCYAP1,
INTS2, MPP3, NKTR, ZSCAN21, BUB1B, ANKRD10, DICER1, SNRPA1, CNTNAP3B, SLMAP, DYRK1A, ST13, MPRIP, LYSMD2, DPP10, COL23A1, SLC12A2, THOC2, THBS2, PELI2, ANO6, CWC22, CPEB4, RSRC2, ANKRD50,
EPHA4, EPHA1, ADARB2, TMEM50A, KRAS, EXTL3, FBXO32, HSF2, WDR45B, IL17D, ZNF646, SETD7, CDK12, RHO, WWC3, SH3RF3, TJP1, CACNB1, MARCHF4, IPO11, WRAP73, DMP1, TLE4, KIT, RHOBTB3,
SCN4A, PODXL, PCBP2, WBP11, SRGAP1, KDM4C, BCL3, TMEM33, JAKMIP3, SUPT16H, IER3IP1, TSLP, CNPPD1, RBFOX1, TIMP2, SLC7A2, NUDT21, ZFP36, TWIST1, ZBTB39, TLK2, TACC1, HAS3, SH3BGRL2, FKTN,
PAX6, EDEM1, VDR, IDH1, KMT2D, ELF5, ATP9A, PTPRA, TNFRSF19, UTP23, ATAD2B, NUP58, DDX17, MFSD8, PLEKHA2, ARVCF, YPEL2, MRTFB, RAB3GAP2, OTP, HIRA, WAPL, RHOT1, H3-3B, TMEM108,
IHH, JUN, VPS37D, SHISA3, KCNIP2, SLC30A6, PLCH1, HYAL2, NEXN, PLEKHG1, LIX1, PABPC1, PTPN12, RTL9, KIF21A, STK10, MYF6, NPAS4, SYTL2, GUCD1, HMGB2, KIF1B, PFKFB2, SLC39A14, BMP6,
ZBTB34, B3GALNT2, NOTUM, TAL1, OLIG2, LRRC55, KATNB1, PTX3, AJUBA, USP24, SLC5A9, NCAN, E2F2, TACSTD2, RERE, ARPC5, PSMB9, TMEM163, PPP1R26, NDEL1, FAM76A, CDH24, LRP3, KLHL1, NPAT,
GRK2, FZD7, TAFA1, MCRS1, FLNB, SGCE, KANSL1, DNAAF9, KLLN, HMG20A, HMGN1, USP54, BRINP3, DOCK4, GDNF, GJB2, ISM1, CDH6, TMA7, SLC35D1, RAB11A, CDK7, TFEC, TFEB, STK26,
PPM1A, ABHD10, IQGAP1, ANO8, STMN2, PRRC1, EIF4E, USP7, NKX6-2, LRP2, HIPK2, CAMTA1, KLF4, PRNP, RAVER2, TENM2, DERL1, PBX1, SOX2, PLPPR4, ANOS1, CDK2, OPCML, NFATC3, RNF144A,
HNRNPDL, RCAN2, MCFD2, PSMB4, LMX1B, NPTXR, TAF4B, DENND4A, ZNF367, ACBD5, LMNB2, COL11A1, FRS2, ACTR1B, ST18, IRX2, SMC4, TCEAL1, CHD9, TGFBI, TES, SBNO1, RRAD, PLAGL1, TP73,
PPP2R5C, SLC25A12, DESI2, CNOT7, FASTKD2, ZNF608, ADGRG2, CALM2, KCNA1, SLC35F2, UBA6, FZD10, ATP6V0A2, MRPS26, RORA, AGRN, USP31, LAMP1, CACUL1, TOP2A, RAVER1, RETREG2, PRPF40A, CPSF7, FGFR2,
KREMEN1, LRRC58, BAHD1, SHC3, SUMO1, ZIC1, TUBB2B, C9orf78, ZBTB7C, NOTCH3, EPHA3, FGFR1OP2, PSMG4, CALB1, LRRN2, NEDD9, SLC6A14, NAF1, ACKR3, SLITRK3, RPRD1A, ZNF292, OTX1, IQSEC1, OLFML2A,
ABCC1, ZFP36L1, ATMIN, HMGN3, ETNK2, CAT, HEXIM1, MTTP, ATXN7, LAMC1, SOX11, CROCC, HAPLN1, MPDZ, SYT2, DENND10, MKNK2, SIAH1, PRKD3, HDAC7, SUN1, DDX6, PAFAH1B1, FOXO3, GRIK3,
GRIP1, GRM7, UBE2B, TRAF3IP2, PLPP3, FBXO3, ARHGAP32, CACNA1D, ZRANB1, CRLF3, MTMR9, CCDC91, RTF1, MYH10, TRIP11, SRGAP2, PAPOLA, ZMYM2, TUBGCP3, CXADR, ZNF148, MBTD1, PHF21A, DDX5, USP30,
PUM2, CAST, GTPBP10, ZFR, UBE2Q1, CHD7, NEU1, KMT2C, MEF2A, DCUN1D5, EPC2, PRICKLE2, ADAMTS6, SEPTIN7, MBD2, SCYL2, TOP1, CMIP, PTPN11, TP53I11, AHCTF1, CNOT12, KDM7A, ZC3H14, MTCL2,
PRUNE1, ADGRF5, KAZN, MGAT3, HNRNPH1, MANF, SPTSSA, KHDRBS2, STC2, PPP1R8, SCAF8, CSMD1, KCNJ4, LRRC59, BORCS7, CLDN4, CCNG2, PCBP1, CREB3L1, SOCS6, PGRMC1, SEC14L1, WWC2, SECISBP2L, MORC3,
MMD, STK36, PNOC, ATP8B4, PARP6, MLLT10, NDRG1, C11orf24, DENND2B, TTC28, CPLX2, VAV2, HERC4, PNN, KPNA3, PDCD10, SLC27A3, MYCN, AHSA2P, GRIK2, XPO1, TCF4, CLCN5, BRI3BP, SMURF1,
RPS6KA3, CTDP1, TNFAIP2, TIAM1, RIMBP2, ERG28, GNL1, ATP11B, NAB1, RAE1, DNAJC9, E2F3, ANKIB1, TCF20, ERCC6L2, CCDC47, MEGF11, SYT4, UBA2, CLYBL, SPRED1, SEL1L, CBX6, HNRNPU, ATXN1L,
PARL, SGIP1, TRAF3, ATP1A1, SLC43A2, CSMD2, ACVR1C, SERP1, AKAP13, ENPP4, ZSWIM4, SFPQ, SF3B2, BTG2, ADAM17, TCAP, IPMK, KLF9, SV2A, SCN3B, ABCA1, CYRIB, FSCN1, TOMM70, SLC30A7,
CCDC61, ZBTB5, SUB1, FBXW11, CCDC102A, SHROOM3, UFL1, OTUD1, PCDHAC2, PCDHAC1, RIMKLA, ITGB8, EGR4, PCDHA10, PCDHA11, PCDHA12, PCDHA13, PSKH1, CIPC, MXI1, REV3L, UBR1, ANXA7, SETD1B, SGCD,
ENC1, STX4, TASOR2, PCGF5, BHLHE40, KDM6B, TMF1, PCLAF, FLYWCH2, GRHL2, HLX, PCDHA2, PCDHA3, PCDHA1, PCDHA6, PCDHA7, PCDHA4, PCDHA5, PCDHA8, PCDHA9, GRB7, ARHGEF33, RMND5A, COL24A1, ZIC2,
ERO1A, NEGR1, ZMYND19, TAF6, SLC7A8, SLC71A2, SPTLC2, STK4, MEF2C, MARCHF8, PTPRT, GAREM1, SEMA3E, ID4, CLDN18, ARC, TMEM258, PLOD3, NRP1, PDE7A, SPTY2D1, ZFPM2, HSPG2, TSPAN18, KPNA4,
ABHD4, APPBP2, SLC26A11, TNFAIP1, RAP2C, MIER1, THOC3, MINDY1, GPM6B, ASB7, EIF4B, KCNA2, EFCAB14, ATP10D, PLPBP, SERINC1, ZNRF3, TIPRL, SMNDC1, GID8, PPP1R2, FOXJ3, BRCA1, CPSF2, CA10,
SEPSECS, AMBRA1, RELL1, FLT3, PLPPR2, PPP1R15B, NIPA2, RER1, ST3GAL5, VASN, PANK1, PTCH1, SETBP1, HMGB3, SIPA1, TRABD2B, LRP6, LRP8, DDHD1, CERS6, CCDC6, TRRAP, QSER1, TMEM52B, SP5,
DPYSL2, CACNB4, KCNMB2, KCNB2, DNMT3B, FAM168A, GNAI3, ELOVL4, BCLAF1, EFHD1, PSD, MYOD1, ANKRD40, ASS1, BMP3, KHDRBS3, PPP2R5A, DMXL1, CCNT2, ZMPSTE24, MAGI1, HOXC11, TC2N, USP9X, KLHL5,
HDAC2, AKAP11, ZC3H4, GPAT4, TMEM215, TFCP2L1, MED4, PRDM12, QTMAN, CCDC141, PPFIA1, SLC26A4, ZBTB6, XKR6, TIA1, FKBP4, CBLL1, UGDH, LMOD3, PHAF1, BAIAP2L2, ETS2, FSTL1, XYLT1, PDGFB,
FNBP1L, C4orf46, NXPH2, RBM10, RERG, ACSL3, ITCH, NUCKS1, RAB6B, ZNF652, KLF5, SFSWAP, ALG9, PPP6R2, NR2F2, RRP1B, YY2, TPM3, MBTPS1, UBE2N, STARD3, CEP85L, VPS13D, DCC, LSM5,
TRABD2A, SH3GLB1, USF3, FZD1, GXYLT1, PTBP3, EFNB2, PIKFYVE, TUSC2, NUDT10, KAT5, PCDH7, EIF5, NDST1, SCARA5, SSBP2, LMTK1, TMEM196, KRR1, ABI2, ACTR3B, FAT3, GLG1, PFKP, MSL1,
NABP1, ANKRD44, PLXNB2, KTN1, ZEB2, JAG2, SIX3, GZF1, MLLT1, UBAP2, RAB11FIP4, CLSTN1, CHUK, TMEM255A, PCSK9, MARK4, FLRT2, HDAC5, NF1, LRRC8D, ARNT, PGRMC2, SMC6, THBD, ZFTA,
FZD8, MIPOL1, HNRNPUL2, KLHL28, SERPINF2, ARHGEF18, GPR137C, VSTM2L, INSM2, RRN3, WEE1, DNAJC6, PAK5, ZIC3, PHLDB1, PPM1H, BCL11A, RAB33B, SAMD4A, SPATA18, PFN2, MLXIPL, AEBP2, MGRN1, MAGEF1,
GOLT1B, SCN3A, PRSS22, FAM110B, CDK13, IRAK3, RGS7BP, TENT4B, MMGT1, TVP23C, UNC5C, ZC3H12B, KIAA1217, NAP1L4, GEMIN4, TCF3, TCAF1, FFAR4, PDE4A, C11ORF48, RAPGEF2, ZC3H6, TADA3, HMGCS1, RAP1B,
FUS, SKP1, USP33, EGLN1, SDK1, ATP1A2, AGFG1, SPNS1, NUDT3, CACNA1C, ZBTB44, RBM12, TOX, MYT1, ESRP2, RPS10-NUDT3, ARCN1, DLX2, RELN, RAB22A, IREB2, ARL6IP5, SBK1, LYPD6, CYGB,
MAP2K7, PRKAB2, CLIP2, IL2, GPR85, ST6GALNAC6, HOXC13, RAB3GAP1, RNF111, UTP11, REEP1, CNST, NEUROD1, HIGD1A, ARHGEF26, KIAA1671, MAL2, INO80D, CREBZF, YTHDF3, KIF5C, NSD2, SCN1A, CAMLG, NIPBL,
TMEM132D, TOB2, RECK, NUDT11, TXN2, PPIB, ARL13B, LRRC15, FRAT1, LHFPL3, ZMYND11, MAEA, KCTD5, NATD1, MAP4K4, FGF5, NR4A1, TENM3, HBEGF, KLHL24, SLC30A4, CRBN, E2F7, GCLC, SMCHD1,
SOCS7, DPY19L3, SPRY3, USP9Y, KCTD10, PLEKHF2, FOXO1, SLC24A2, MSTN, FUT8, EI24, SMAD4, RAB21, UBE2F, CCDC85C, SCN2A, COQ10B, ZCCHC8, BTAF1, TMEM9B, PTPRD, STRN3, WNT16, SRPK2, PRELID3B,
DLGAP1, MTPN, MYCBP2, DNAJC16, UBE2D3, PDCD4, BRI3, EYA1, GAD1, CDKN1B, TBC1D22B, C11orf87, SAP30L, SIK2, TMEM47, EZR, PYGO2, NREP, SOWAHA, RRAS2, VASH2, UNC13C, GPR155, BARX2, RNF170,
GOLM2, FIGNL2, SUFU, BPTF, BRPF1, GPT2, GNPNAT1, NKX2-2, SART3, TRMT13, ARHGAP44, SSX2IP, FAM8A1, HS3ST5, CACNB2, APLN, AKAP1, RUNX3, ADGRB3, JADE1, FBXO11, ZNF516, CTBP2, NPTN, MED31,
PPP3R1, MTCH1, NRCAM, CNBP, UPF1, ARFGEF3, IKZF4, CDK14, VEZF1, MARCHF6, CELF2, MEGF9, CD5, ERBB4, ELAVL3, IMPG2, ZNF521, WWP2, ZNF276, BCLAF3, REEP3, NEDD4L, LCOR, YWHAZ, TRPS1,
TAB3, ADCY5, LY75, PHYHIPL, HYCC2, DAB2IP, SCARB2, PPP1R16B, DDX3X, NEBL, ERGIC1, ADCY2, DLG2, FAF2, ASCL1, DYRK2, DENND4C, TSHZ2, CLSTN2, MTDH, PAPOLG, USP45, CHIC1, SMAD5, ZNF654,
INPP5A, MOSMO, PRPF19, ITIH5, MID1IP1, NAA15, SIKE1, MITF, YTHDC2, PIGN, NEO1, POGLUT1, CGNL1, PLCB4, STIMATE, ZNF609, NCOA3, POU6F1, VANGL1, CCSAP, AP1S3, TBL2, SRSF3, PKNOX2, SIN3A,
FURIN, CALM1, RAB6A, TAPT1, RICTOR, STX2, CRIM1, NR3C2, SOX1, SLC33A1, FAR1, STON1, USP46, UBN2, APH1B, PPP3CA, BRD3, FOXP1, XIAP, NEUROD2, RASGRF1, ARHGEF12, LMO7, LYST, PARVA,
PDE4B, SMPD3, FAM120C, ROBO1, DLC1, RBM27, MAPK1IP1L, RIMS1, NRXN2, FGFR3, PDE7B, MICAL3, HCFC2, CASZ1, SUDS3, AMMECR1, ANP32A, ATRX, TMEM64, PHLDA1, RDH10, RNF138, MED13, KBTBD6, RAB14,
MYO6, ATP2B1, STX12, RIC1, NFIX, GPC6, CTSS, PDXDC1, NOL4L, MACROH2A1, PREPL, ABCG4, TELO2, PPIL6, GPR180, BTG1, UNC5D, FBN1, PKIA, NUDT4, HRH1, NEXMIF, ARID2, FXR1, ZC3H12C,
PIK3R3, RRP15, PCGF3, ATP2B3, MAPK1, MON2, ZNF236, RBMS1, CREBBP, FBXO45, CTTNBP2NL, KLHL42, NMT2, MARCKS, PRP4K, ZBTB38, ARID3B, MTMR12, AHR, PERP, ZFY, TRIM33, JUND, LRRC8B, RNF150,
CAPRIN1, GPR88, ACSL4, MGA, ANKRD52, TM9SF3, PXN, RXRA, CREB1, ZFP36L2, IRS1, RTL6, ZFHX4, APBB2, DCAF5, ESYT2, NSUN4, GPR173, DGKE, PJA2, IL17RD, PPP1CB, KAT6B, RLIM, SLC4A1,
MAPT, KLF3, SMAD2, EBF1, TRIM25, IRF2BP2, SNTB1, NFAT5, SSPN, EXOC5, MPP2, HIPK1, MID1, ZFHX3, DCX, TECPR2, GABRB3, SCAI, ATP11A, ZMAT3, TXLNG, F11R, HNRNPA3, ABL2, ACVR1B,
IGF1R, VGLL3, EPHA7, MAP3K2, EFNA5, PCDH11X, DNAL1, MYOCD, NFIB, SLAIN2, FBXW2, ICE2, SH3TC2, MTF1, BNC2, FECH, MOB1B, LARP4B, LRATD1, SNX1, CALN1, PTGR3, CISD2, KLF12, RBBP4,
SEC62, EPB41L1, LIN7C, ACVR2B, ZFX, ANK3, TENM1, BCL11B, BEND4, ONECUT2, SELENOI, BRWD3, YAF2, PAG1, LDLRAD4, ETV1, RASAL2, PHACTR4, ZBTB7A, GAB1, INSR, PAK2, KCTD12, NAA50, ZNF704,
KDM5A, SP4, LGALS8, LPGAT1, COL4A3, PPM1E, MCTP2, FUT9, SOBP, QKI, RHOQ, L2HGDH, THRB, PDPR, MED12L, BCAT1, TGFBR1, HLCS, MTMR3, FOXN3, ZDHHC3, GNS, RBFOX2, PSD3, GSE1,
SLC1A2

Link: http://www.targetscan.org/cgi-bin/targetscan/vert_70/targetscan.cgi?mirg=hsa-miR-520d-5p
